Organism: Homo sapiens
Source: miEAA, miRTarBase mature

microRNAs (28):
hsa-miR-1290, hsa-miR-153-3p, hsa-miR-19a-5p, hsa-miR-19b-1-5p, hsa-miR-19b-2-5p, hsa-miR-3167, hsa-miR-329-5p, hsa-miR-3617-5p, hsa-miR-3680-3p, hsa-miR-4457, hsa-miR-448, hsa-miR-4484, hsa-miR-450b-5p, hsa-miR-4666a-5p, hsa-miR-4731-3p, hsa-miR-4801, hsa-miR-507, hsa-miR-548an, hsa-miR-557, hsa-miR-5689, hsa-miR-600, hsa-miR-603, hsa-miR-624-3p, hsa-miR-641, hsa-miR-6768-3p,
hsa-miR-8485, hsa-miR-876-5p, hsa-miR-95-5p

microRNA set: P2RY1
